# mmu00980 Metabolism of xenobiotics by cytochrome P450

Organism: Mus musculus
Source: miEAA, miRWalk Pathways mature

microRNAs (6):
- mmu-miR-122-5p
- mmu-miR-124-3p
- mmu-miR-136-5p
- mmu-miR-301b-3p
- mmu-miR-34b-5p
- mmu-miR-96-5p
